Aqp7
Mus musculus, miEAA, miRTarBase mature

microRNAs (15):
mmu-miR-10b-5p mmu-miR-706 mmu-miR-1195 mmu-miR-1199-5p mmu-miR-3089-5p mmu-miR-1952 mmu-miR-665-3p mmu-miR-3473c mmu-miR-10a-5p mmu-miR-804 mmu-miR-669e-5p mmu-miR-339-5p mmu-miR-431-5p mmu-miR-876-5p mmu-miR-694
